Organism: Homo sapiens
Source: Harmonizome dataset GO Biological Process Annotations
Set type: biological process
Association: gene-biological process associations from curated gene annotations
Measurement: association by literature curation

Genes (29):
- ADA (adenosine deaminase)
- ADK (adenosine kinase)
- AK2 (adenylate kinase 2)
- AK5 (adenylate kinase 5)
- AK9 (adenylate kinase 9)
- CMPK1 (cytidine/uridine monophosphate kinase 1)
- CMPK2 (cytidine/uridine monophosphate kinase 2)
- DGUOK (deoxyguanosine kinase)
- DTYMK (deoxythymidylate kinase)
- DUT (deoxyuridine triphosphatase)
- GUK1 (guanylate kinase 1)
- MBD4 (methyl-CpG binding domain 4, DNA glycosylase)
- MPG (N-methylpurine DNA glycosylase)
- MUTYH (mutY DNA glycosylase)
- NT5C (5', 3'-nucleotidase, cytosolic)
- NT5M (5',3'-nucleotidase, mitochondrial)
- NTHL1 (nth like DNA glycosylase 1)
- NUDT1 (nudix hydrolase 1)
- NUDT15 (nudix hydrolase 15)
- NUDT16 (nudix hydrolase 16)
- NUDT18 (nudix hydrolase 18)
- OGA (O-GlcNAcase)
- OGG1 (8-oxoguanine DNA glycosylase)
- SAMHD1 (SAM and HD domain containing deoxynucleoside triphosphate triphosphohydrolase 1)
- SMUG1 (single-strand-selective monofunctional uracil-DNA glycosylase 1)
- TBPL1 (TATA-box binding protein like 1)
- TDG (thymine DNA glycosylase)
- TYMS (thymidylate synthetase)
- UNG (uracil DNA glycosylase)

Gene list: 2'-deoxyribonucleotide metabolic process
The chemical reactions and pathways involving a 2'-deoxyribonucleotide, a compound consisting of 2'-deoxyribonucleoside (a base linked to a 2'-deoxyribose sugar) esterified with a phosphate group at either the 3' or 5'-hydroxyl group of the sugar. (Gene Ontology, GO_0009394)
Link: http://amigo.geneontology.org/amigo/term/GO:0009394
